# hereditary motor and sensory neuropathy, Okinawa type

Organism: Homo sapiens
Source: GenCC gene-disease validity submissions

Genes (1):
- TFG (trafficking from ER to golgi regulator): strong (autosomal dominant, Labcorp Genetics (formerly Invitae)) PMID:22883144 PMID:23553329; supportive (autosomal dominant, Orphanet) PMID:22883144; strong (autosomal dominant, PanelApp Australia)

Identifier: MONDO:0011468
